Organism: Danio rerio
Source: ZFIN single-gene phenotypes, by affected structure or process (part 14 of 15)
Aspect: zebrafish anatomy
Further genes annotated only to more specific terms: 4075

Genes whose perturbation gives this phenotype, continued:
- clcn2c: (decreased amount) AB + MO1-clcn2c ZDB-PUB-150904-13; (increased amount) AB + MO1-clcn2c ZDB-PUB-150904-13
- dmrt2b (doublesex and mab-3 related transcription factor 2b): (decreased amount) TU + MO3-dmrt2b ZDB-PUB-181021-1; (decreased amount) dmrt2b<imm005/imm005> ZDB-PUB-180622-16
- bub: (necrotic) bub<m450> (AB) ZDB-PUB-060503-2
- nr4a2b: (increased behavioural activity) WT + MO3-nr4a2b ZDB-PUB-081001-15
- cep128: (increased amount) AB/TL + MO1-cep128 ZDB-PUB-180308-6; (dorsalized) AB/TL + MO1-cep128 ZDB-PUB-180308-6; (decreased amount) AB/TL + MO1-cep128 ZDB-PUB-180308-6; 1 more
- hnrnpdl (heterogeneous nuclear ribonucleoprotein D like): (morphology) WT + MO1-hnrnpdl ZDB-PUB-140513-312; (decreased length) WT + MO1-hnrnpdl ZDB-PUB-140513-312
- balh: (shape) balh<tp71d/tp71d> ZDB-PUB-060503-2; (bent) balh<tp71d/tp71d> ZDB-PUB-060503-2; (lethal (sensu genetics)) balh<tp71d/tp71d> ZDB-PUB-060503-2
- stim2a: (habituation delayed) stim2a<waw303/waw303> ZDB-PUB-200902-2
- hmgn1b: (decreased amount) WT + MO1-hmgn1b + MO2-hmgn1b ZDB-PUB-190925-13; (decreased length) WT + MO1-hmgn1b + MO2-hmgn1b ZDB-PUB-190925-13; (decreased length) WT + MO1-hmgn1b ZDB-PUB-190925-13; 1 more
- pard6gb: (curved dorsal) pard6gb<s441/s441> ZDB-PUB-081001-10; (curved dorsal) WT + MO1-pard6gb ZDB-PUB-081001-10; (curved) WT + MO2-pard6gb + MO4-tp53 ZDB-PUB-110602-26
- ctnnb1: (decreased size) w25Tg + MO1-ctnnb1 ZDB-PUB-080722-32
- ttc21b (tetratricopeptide repeat domain 21B): (anterior-posterior axis shortened) WT + MO2-ttc21b ZDB-PUB-140723-11; (anterior-posterior axis shortened) WT + MO1-ttc21b ZDB-PUB-140723-11
- pik3c2a (phosphatidylinositol-4-phosphate 3-kinase, catalytic subunit type 2 alpha): (increased amount) TU + MO1-pik3c2a ZDB-PUB-211224-2; (decreased amount) TU + MO1-pik3c2a ZDB-PUB-211224-2
- top3a: (dead) top3a<fr17/fr17> (AB) ZDB-PUB-100719-44
- lama1: (lethal (sensu genetics)) lama1<tf235/tf235> ZDB-PUB-060503-2; (decreased length) lama1<tf235/tf235> ZDB-PUB-060503-2; (viability) lama1<tp82/tp82> ZDB-PUB-970210-9; 118 more
- cthl: (decreased amount) WT + MO1-cthl ZDB-PUB-240210-2
- nucleolin: (increased amount) ncl<hi2078Tg/hi2078Tg> (AB/TU) ZDB-PUB-220629-7; (apoptotic process increased process quality) ncl<hi2078Tg/hi2078Tg> (AB/TU) ZDB-PUB-220629-7; (decreased amount) ncl<hi2078Tg/hi2078Tg> (AB/TU) ZDB-PUB-220629-7; 3 more
- gtpbp1l: (decreased amount) WT + MO1-gtpbp1l ZDB-PUB-221224-8
- bmp2a: (increased amount) bmp2a<zf3957/zf3957> ZDB-PUB-221105-6; (decreased amount) bmp2a<zf3957/zf3957> ZDB-PUB-221105-6
- maml3: (decreased length) maml3<cq131/cq131>; f1Tg ZDB-PUB-221228-3; (edematous) maml3<cq131/cq131>; f1Tg ZDB-PUB-221228-3; (lacks all parts of type swim bladder) maml3<cq131/cq131>; f1Tg ZDB-PUB-221228-3
- dre-mir-30b: (decreased amount) s883Tg + MO2-dre-mir-30b ZDB-PUB-200214-3
- sky: (lethal (sensu genetics)) sky<ts254/ts254> ZDB-PUB-060503-2; (decreased mobility) sky<ts254/ts254> ZDB-PUB-970210-34; (viability) sky<ts254/ts254> ZDB-PUB-970210-34
- lnc.tie1: (increased amount) WT + MO1-lnc.tie1 + MO2-lnc.tie1 ZDB-PUB-180508-3; (posterior region increased amount) WT + MO1-lnc.tie1 + MO2-lnc.tie1 ZDB-PUB-180508-3
- unm_tw222: (decreased mobility) unm_tw222<tw222/tw222> ZDB-PUB-970210-34; (viability) unm_tw222<tw222/tw222> ZDB-PUB-970210-34
- wrn: (increased amount) wrn<sa34829/sa34829> ZDB-PUB-240107-1; (decreased length) wrn<sa34829/sa34829> ZDB-PUB-220920-33; (decreased life span) wrn<cq217/cq217> (AB) ZDB-PUB-250131-4; 5 more
- prdm13: (dead) prdm13<sa16464/sa16464> (AB) ZDB-PUB-220408-11
- fac: (lethal (sensu genetics)) fac<tj13/tj13> ZDB-PUB-060503-2
- kdsr: (increased amount) kdsr<muz106/muz106> (AB/TU) ZDB-PUB-190206-8; (organosulfur compound decreased amount) kdsr<muz106/muz106> (AB/TU) ZDB-PUB-190206-8; (glutathione disulfide decreased amount) kdsr<muz106/muz106> (AB/TU) ZDB-PUB-190206-8; 3 more
- sulf2a: (increased amount) WT + MO2-sulf2a ZDB-PUB-190821-4
- unm_tft83: (dead) unm_tft83<tft83/tft83> (AB) ZDB-PUB-110119-23
- fabp4a: (has fewer parts of type eye) WT + CRISPR1-fabp4a ZDB-PUB-161113-14
- ap2a1: (dead) AB + MO1-ap2a1 ZDB-PUB-120410-13; (broken) AB + MO1-ap2a1 ZDB-PUB-120410-13
- setd5: (decreased weight) setd5<zf3885/+> ZDB-PUB-230109-11; (decreased length) setd5<zf3885/+> ZDB-PUB-230109-11
- apoeb: (cholesterol increased amount) apoeb<sih4/sih4> ZDB-PUB-221029-9; (low-density lipoprotein cholesterol increased amount) apoeb<sih4/sih4> ZDB-PUB-221029-9; (very-low-density lipoprotein increased amount) apoeb<sih4/sih4> ZDB-PUB-221029-9
- icam3: (absent) icam3<as31Gt> ZDB-PUB-180520-2
- cenpn: (shape) cenpn<hi3634Tg> ZDB-PUB-060503-2
- blr: (viability) blr<tq262b/tq262b> ZDB-PUB-970210-32; (lethal (sensu genetics)) blr<tk12/tk12> ZDB-PUB-060503-2; (lethal (sensu genetics)) blr<tp90/tp90> ZDB-PUB-060503-2; 10 more
- lin28ab: (anterior-posterior axis decreased length) AB + MO3-lin28ab ZDB-PUB-140429-12; (dead) WT + MO3-lin28ab ZDB-PUB-140429-12
- ninj1: (decreased length) AB/TU + CRISPR1-ninj1 ZDB-PUB-190516-22; (decreased length) AB/TU + MO1-ninj1 ZDB-PUB-190516-22
- rad51: (decreased length) rad51<sa23805/sa23805> ZDB-PUB-170518-5
- dync1li2: (deformed) TU + MO2-dync1li2 ZDB-PUB-161224-20; (elongated) TU + MO2-dync1li2 ZDB-PUB-161224-20; (nucleus decreased amount) TU + MO2-dync1li2 ZDB-PUB-161224-20; 2 more
- svep1: (lacks parts or has fewer parts of type thoracic duct) svep1<hu4767/hu4767>; hu5333Tg; y1Tg ZDB-PUB-170210-6; (lacks parts or has fewer parts of type thoracic duct) svep1<hu6985/hu6985> ZDB-PUB-170210-6; (lacks all parts of type thoracic duct) y1Tg + MO1-svep1 ZDB-PUB-170210-7; 2 more
- unm_tg292c: (shape) unm_tg292c<tg292c> ZDB-PUB-060503-2
- zgc:100846: (dead) AB + MO1-zgc:100846 ZDB-PUB-130708-33; (dead) AB + MO2-zgc:100846 ZDB-PUB-130708-33; (decreased mobility) AB + MO2-zgc:100846 ZDB-PUB-130708-33; 2 more
- cacna1aa: (increased pigmentation) AB + MO1-cacna1aa + MO2-cacna1aa ZDB-PUB-191227-1
- col1a1a: (decreased length) col1a1a<dmh14/+> ZDB-PUB-180808-7; (decreased length) col1a1a<dc124/+> ZDB-PUB-180808-7; (decreased length) col1a1a<dc124/+> ZDB-PUB-170508-2; 2 more
- asxl1: (decreased amount) asxl1<sm19/sm19> (AB) ZDB-PUB-210124-2; (adaxial-abaxial axis decreased size) asxl1<zdf34/zdf34> ZDB-PUB-190509-2; (anterior-posterior axis decreased size) asxl1<zdf34/zdf34> ZDB-PUB-190509-2; 3 more
- micu1: (decreased amount) WT + MO1-micu1 ZDB-PUB-161120-7
- polr1f: (bent) polr1f<hi2573aTg> ZDB-PUB-060503-2
- cad: (decreased size) cad<sl23/sl23>; sl1Tg ZDB-PUB-140113-22
- tp63: (dead) tp63<hg118/hg118> (NHGRI-1) ZDB-PUB-230420-55; (dead) tp63<hg119/hg119> (NHGRI-1) ZDB-PUB-230420-55; (absent) tp63<upo501/upo501> ZDB-PUB-190713-3
- unm_m648: (shape) unm_m648<m648> (AB) ZDB-PUB-060503-2
- adcy1b: (anterior-posterior axis curved) WT + MO1-adcy1b ZDB-PUB-140404-14
- igfals: (dorsalized) WT + MO1-igfals ZDB-PUB-200825-2; (morphology) WT + MO1-igfals ZDB-PUB-200825-2; (lacks parts or has fewer parts of type post-vent region) WT + MO1-igfals ZDB-PUB-200825-2
- msh6: (neoplastic) msh6<hu1811/hu1811> ZDB-PUB-080707-5
- exosc2: (CTP decreased amount) exosc2<oi1/oi1> ZDB-PUB-201219-1; (GTP decreased amount) exosc2<oi1/oi1> ZDB-PUB-201219-1; (UTP decreased amount) exosc2<oi1/oi1> ZDB-PUB-201219-1; 6 more
- stim2b: (increased amount) stim2b<waw301/waw301> (AB) ZDB-PUB-200528-3; (decreased amount) stim2b<waw301/waw301> (AB) ZDB-PUB-200528-3
- ccn1l2: (anterior-posterior axis mislocalised) AB + MO2-ccn1l2 ZDB-PUB-190821-7; (anterior-posterior axis increased amount) AB + MO2-ccn1l2 ZDB-PUB-190821-7; (anterior-posterior axis increased amount) AB + MO1-ccn1l2 ZDB-PUB-190821-7; 1 more
- cpt1aa: (decreased amount) AB + MO1-cpt1aa ZDB-PUB-230505-43; (increased amount) AB + MO1-cpt1aa ZDB-PUB-230505-43; (glucose decreased amount) AB + MO1-cpt1aa ZDB-PUB-230505-43
- gle1: (cell death increased occurrence) gle1<hi4161aTg/hi4161aTg> (TL) ZDB-PUB-160228-2; (decreased life span) gle1<hi4161aTg/hi4161aTg> (TL) ZDB-PUB-160228-2
- slc7a6os: (immobile) AB + MO1-slc7a6os ZDB-PUB-150325-2
- popdc1: (deformed) WT + MO2-popdc1 ZDB-PUB-121010-19; (deformed) WT + MO1-popdc1 ZDB-PUB-121010-19; (decreased amount) AB + MO1-popdc1 ZDB-PUB-200828-5; 1 more
- galt: (UTP:galactose-1-phosphate uridylyltransferase activity decreased process quality) galt<zf2028/zf2028> ZDB-PUB-220510-8; (decreased behavioural activity) galt<zf2028/zf2028> ZDB-PUB-170916-4; (UDP-N-acetyl-alpha-D-glucosamine decreased amount) galt<zf2029/zf2029> ZDB-PUB-200524-9; 8 more
- naca: (dead) WT + MO1-naca ZDB-PUB-090217-35; (increased amount) naca<t30953/t30953> ZDB-PUB-150929-13; (posterior side absent) naca<t30953/t30953> ZDB-PUB-150929-13; 4 more
- koi: (viability) koi<tl226d/tl226d> ZDB-PUB-970210-30; (lethal (sensu genetics)) koi<tl226d/tl226d> ZDB-PUB-060503-2
- becn1: (viability) AB + MO2-becn1 ZDB-PUB-140321-6; (bent) AB + MO3-becn1 ZDB-PUB-140321-6; (dead) becn1<swu48/swu48> (AB) ZDB-PUB-191212-34; 4 more
- rbbp6: (viability) rbbp6<hi2993Tg/hi2993Tg> ZDB-PUB-040708-1
- edi: (lethal (sensu genetics)) edi<tk232a/tk232a> ZDB-PUB-060503-2; (lethal (sensu genetics)) edi<tr276/tr276> ZDB-PUB-060503-2; (lethal (sensu genetics)) edi<tp67b/tp67b> ZDB-PUB-060503-2; 20 more
- smarca5: (decreased size) twu34Tg + MO3-smarca5 ZDB-PUB-141218-3
- yod1: (decreased size) AB + MO1-yod1 ZDB-PUB-100105-30
- disp1: (lethal (sensu genetics)) disp1<th6/th6> ZDB-PUB-060503-2; (shape) disp1<th6/th6> ZDB-PUB-060503-2; (movement behavioral quality) disp1<tm15a/tm15a> ZDB-PUB-970210-11; 30 more
- scg2b: (phosphatidylinositol 3-kinase/protein kinase B signal transduction decreased occurrence) scg2b<ihb603/ihb603> (AB) ZDB-PUB-180515-9; (MAPK cascade decreased occurrence) scg2b<ihb603/ihb603> (AB) ZDB-PUB-180515-9
- ctns: (increased amount) ctns<sa14661/sa14661> ZDB-PUB-170216-2; (cystine increased amount) ctns<sa14661/sa14661> ZDB-PUB-211230-8; (viability) ctns<sa14661/sa14661> ZDB-PUB-211230-8; 14 more
- unm_tg229a: (necrotic) unm_tg229a<tg229a> ZDB-PUB-060503-2
- rnf170: (color pattern) WT + MO3-rnf170 ZDB-PUB-191023-7; (dead) WT + MO1-rnf170 ZDB-PUB-101201-45; (anterior-posterior axis decreased length) WT + MO3-rnf170 ZDB-PUB-191023-7; 3 more
- chaf1b: (lacks all parts of type mandibular arch skeleton) chaf1b<nt2/nt2> ZDB-PUB-140513-284; (lacks all parts of type swim bladder) chaf1b<nt2/nt2> ZDB-PUB-140513-284; (lacks all parts of type pectoral fin) chaf1b<nt2/nt2> ZDB-PUB-140513-284; 2 more
- pck1: (decreased amount) AB + MO1-pck1 ZDB-PUB-150523-4; (absent) AB + MO1-pck1 ZDB-PUB-150523-4
- hps5: (decreased life span) WT + MO3-hps5 ZDB-PUB-191130-2; (decreased pigmentation) hps5<m454/m454> ZDB-PUB-130816-10; (decreased pigmentation) WT + MO1-hps5 ZDB-PUB-130816-10; 2 more
- pi4kb (phosphatidylinositol 4-kinase, catalytic, beta): (dead) pi4kb<zf3540/zf3540> ZDB-PUB-201229-18; (decreased life span) pi4kb<zf3540/zf3540> ZDB-PUB-201229-18; (decreased length) WT + MO1-pi4kb ZDB-PUB-090330-11; 2 more
- glrx5: (viability) glrx5<t22802/t22802> ZDB-PUB-050825-2
- utp11: (viability) utp11<hi2937Tg/hi2937Tg> ZDB-PUB-040708-1; (shape) utp11<hi2937Tg> ZDB-PUB-060503-2
- klc2: (increased amount) WT + MO2-klc2 ZDB-PUB-210430-6; (dead) WT + MO2-klc2 ZDB-PUB-150920-5; (dead) WT + MO1-klc2 ZDB-PUB-150920-5
- pygma: (glycogen increased amount) AB + MO1-pygma ZDB-PUB-191121-12
- dre-mir-462: (increased amount) WT + MO1-dre-mir-462 ZDB-PUB-181127-30; (decreased amount) AB + MO1-dre-mir-462 ZDB-PUB-200403-150; (lacks parts or has fewer parts of type nucleate erythrocyte) WT + MO1-dre-mir-462 ZDB-PUB-181127-30
- unm_tn21: (shape) unm_tn21<tn21/tn21> ZDB-PUB-970210-9; (shape) unm_tn21<tn21> ZDB-PUB-060503-2; (decreased length) unm_tn21<tn21/tn21> ZDB-PUB-970210-9; 1 more
- unm_m71: (shape) unm_m71<m71> (AB) ZDB-PUB-060503-2
- zdhhc16a: (decreased amount) AB + MO1-zdhhc16a ZDB-PUB-151216-3
- wnt11f2: (morphology) WT + MO1-wnt11f2 ZDB-PUB-100302-20; (decreased length) WT + MO1-wnt11f2 ZDB-PUB-100302-20; (decreased length) wnt11f2<tz216/tz216> ZDB-PUB-090716-22; 5 more
- socs1a: (decreased amount) TU + MO3-socs1a ZDB-PUB-170308-8; (decreased size) socs1a<ihb33/ihb33> (AB) ZDB-PUB-150312-1; (increased amount) socs1a<ihb33/ihb33> (AB) ZDB-PUB-150312-1; 12 more
- hs3st1l2: (curved) WT + MO1-hs3st1l2 ZDB-PUB-130903-45; (curved) WT + MO2-hs3st1l2 ZDB-PUB-130903-45
- anks3: (dead) anks3<sa3261/sa3261> ZDB-PUB-160716-11; (decreased life span) anks3<sa3261/sa3261> ZDB-PUB-160716-11
- utp15: (anterior-posterior axis decreased length) utp15<la1908/la1908>; la116Tg ZDB-PUB-111011-36; (quality) utp15<hi1370Tg> ZDB-PUB-060503-2; (quality) utp15<hi3632Tg> ZDB-PUB-060503-2; 1 more
- b3galnt2: (curved) WT + MO1-b3galnt2 + MO4-tp53 ZDB-PUB-130313-10; (decreased mobility) WT + MO1-b3galnt2 + MO4-tp53 ZDB-PUB-130313-10
- orc1: (dwarf-like) AB + MO2-orc1 + MO3-orc1 ZDB-PUB-110317-7; (curvature) WT + MO1-orc1 ZDB-PUB-190131-3; (decreased length) WT + MO1-orc1 ZDB-PUB-190131-3; 5 more
- fgf16: (morphology) TL + MO3-fgf16 + MO4-tp53 ZDB-PUB-141022-4; (morphology) TL + MO4-fgf16 ZDB-PUB-141022-4; (morphology) TL + MO3-fgf16 ZDB-PUB-141022-4; 1 more
- rpl18: (increased amount) rpl18<zf3219/zf3219> (TU) ZDB-PUB-200222-2; (apoptotic process increased occurrence) rpl18<zf3219/zf3219> (TU) ZDB-PUB-200222-2; (dead) rpl18<zf3219/zf3219> (TU) ZDB-PUB-200222-2; 1 more
- alkbh4: (decreased length) alkbh4<tsu20/tsu20> ZDB-PUB-170920-7
- abcc9: (decreased length) abcc9<hu11838/hu11838> (TL) ZDB-PUB-240115-3
- eif2b3: (decreased life span) eif2b3<ck156a/ck156a> ZDB-PUB-210202-2; (dead) eif2b3<ck156a/ck156a> ZDB-PUB-210202-2
- cox5aa: (decreased length) WT + MO1-cox5aa ZDB-PUB-070907-25; (lethal (sensu genetics)) WT + MO1-cox5aa ZDB-PUB-070907-25
- mylk3: (edematous) WT + MO1-mylk3 ZDB-PUB-070924-8; (lethal (sensu genetics)) WT + MO1-mylk3 ZDB-PUB-070924-8
- hnrnpd: (decreased amount) it416bTg + MO2-hnrnpd ZDB-PUB-191102-1; (decreased amount) it416bTg + MO1-hnrnpd ZDB-PUB-191102-1
- rrp7a: (decreased amount) rrp7a<sa11429/sa11429> (AB/TL) ZDB-PUB-201120-149; (dead) rrp7a<sa11429/sa11429> (AB/TL) ZDB-PUB-201120-149; (decreased life span) rrp7a<sa11429/sa11429> (AB/TL) ZDB-PUB-201120-149; 3 more
- cyld2: (decreased size) AB + MO1-cyld2 ZDB-PUB-100105-30
- lhx4 (LIM homeobox 4): (decreased length) lhx4<tlv12/tlv12> ZDB-PUB-240713-24
- psm10: (lethal (sensu genetics)) psm10<zf126/zf126> (AB) ZDB-PUB-080826-21
- cacnb1: (lethal (sensu genetics)) cacnb1<ts25/ts25> ZDB-PUB-060503-2; (viability) cacnb1<ts25/ts25> ZDB-PUB-970210-34; (immobile) cacnb1<ts25/ts25> ZDB-PUB-970210-34
- pafah1b1a: (lethal (sensu genetics)) WT + MO2-pafah1b1a ZDB-PUB-090807-21; (lethal (sensu genetics)) WT + MO1-pafah1b1a ZDB-PUB-090807-21; (curved ventral) WT + MO1-pafah1b1a ZDB-PUB-090807-21; 1 more
- jas: (edematous) jas<cz18/cz18> (AB) ZDB-PUB-080902-16; (dead) jas<cz18/cz18> (AB) ZDB-PUB-080902-16
- atf3: (increased amount) atf3<zf3482/zf3482> ZDB-PUB-200606-7; (decreased amount) atf3<zf3482/zf3482> ZDB-PUB-200606-7
- aars1: (morphology) TL + MO2-aars1 ZDB-PUB-180821-6; (curved) TL + MO2-aars1 ZDB-PUB-180821-6; (decreased length) TL + MO2-aars1 ZDB-PUB-180821-6
- bltp1: (curved) TU + MO2-kiaa1109 ZDB-PUB-180102-1; (curved) TU + MO1-kiaa1109 ZDB-PUB-180102-1; (curved) AB + MO1-kiaa1109 ZDB-PUB-221115-68
- her: (lethal (sensu genetics)) her<ts299c/ts299c> ZDB-PUB-060503-2; (movement behavioral quality) her<ts299c/ts299c> ZDB-PUB-970210-34; (viability) her<ts299c/ts299c> ZDB-PUB-970210-34
- win: (viability) win<tk254a/tk254a> ZDB-PUB-970210-17; (lethal (sensu genetics)) win<tk254a/tk254a> ZDB-PUB-060503-2
- wup: (viability) wup<tj241b/tj241b> ZDB-PUB-970210-20; (unbalanced) wup<tj241b/tj241b> ZDB-PUB-970210-34; (balance) wup<tj241b/tj241b> ZDB-PUB-970210-20; 3 more
- leg: (lethal (sensu genetics)) leg<tj201/tj201> ZDB-PUB-060503-2; (viability) leg<tj201/tj201> ZDB-PUB-970210-25
- mpt: (decreased size) mpt<ts292f/ts292f> ZDB-PUB-970210-12
- dre-mir-19a: (decreased amount) WT + MO3-dre-mir-19a ZDB-PUB-161103-6
- ufl1: (decreased thickness) WT + CRISPR1-ufl1 ZDB-PUB-220303-31; (decreased size) WT + CRISPR1-ufl1 ZDB-PUB-220303-31; (viability) WT + CRISPR1-ufl1 ZDB-PUB-220303-31; 1 more
- ilf2: (decreased amount) um14Tg + CRISPR2-ilf2 ZDB-PUB-200728-16
- insm1a (INSM transcriptional repressor 1a): (decreased amount) AB + MO5-insm1a ZDB-PUB-170913-4; (increased amount) AB + MO5-insm1a ZDB-PUB-170913-4; (decreased life span) ml2Tg + CRISPR1-insm1a ZDB-PUB-170913-4
- gmppb: (GDP-mannose decreased amount) AB/TU + MO1-gmppb + MO4-tp53 ZDB-PUB-210515-7; (decreased amount) AB + MO1-gmppb ZDB-PUB-220111-17; (decreased mobility) WT + MO1-gmppb ZDB-PUB-130709-76; 3 more
- ltv1: (dead) ltv1<swu54/swu54> (TU) ZDB-PUB-211026-10; (rRNA processing decreased process quality) ltv1<swu54/swu54> (TU) ZDB-PUB-211026-10; (increased amount) ltv1<swu54/swu54> (TU) ZDB-PUB-211026-10
- snap25a: (increased amount) snap25a<sbu82/sbu82> ZDB-PUB-160909-3
- srrm4: (curved ventral) AB/TL + MO1-srrm4 + MO4-tp53 ZDB-PUB-090914-41
- cyp7a1: (bile alcohol decreased amount) cyp7a1<zf2169/zf2169> ZDB-PUB-180330-1
- pomk: (decreased mobility) AB + MO1-pomk ZDB-PUB-140614-5; (dead) AB + MO1-pomk ZDB-PUB-140614-5
- unm_ti216c: (shape) unm_ti216c<ti216c> ZDB-PUB-060503-2; (decreased length) unm_ti216c<ti216c> ZDB-PUB-060503-2
- gldc: (glycine increased amount) gldc<udm301/udm301> ZDB-PUB-181103-2; (dead) gldc<udm301/udm301> ZDB-PUB-181103-2; (glutamate(1-) decreased amount) gldc<udm301/udm301> ZDB-PUB-181103-2; 12 more
- fech: (lethal (sensu genetics)) fech<tu271/tu271> ZDB-PUB-060503-2
- nop56: (dead) nop56<sa12582/sa12582> ZDB-PUB-220827-10; (viability) nop56<sa12582/sa12582> ZDB-PUB-220827-10; (decreased length) nop56<sa12582/sa12582> ZDB-PUB-220827-10; 3 more
- mpi: (increased amount) AB + MO1-mpi ZDB-PUB-170624-2; (decreased life span) AB + MO1-mpi ZDB-PUB-170624-2; (increased amount) mpi<mss7/mss7> (AB) ZDB-PUB-170624-2; 4 more
- dand5: (medial region increased distribution) dand5<a204/a204> (AB/TL) ZDB-PUB-181118-19; (medial region increased amount) dand5<a204/a204> (AB/TL) ZDB-PUB-181118-19
- dre-mir-212: (decreased amount) AB + MO1-dre-mir-212 ZDB-PUB-160308-9; (increased amount) AB + MO1-dre-mir-212 ZDB-PUB-160308-9
- dun: (ventralized) dun<p15uzat/p15uzat> ZDB-PUB-200422-61
- sox17: (decreased amount) WT + MO4-sox17 ZDB-PUB-110713-14; (increased amount) WT + MO4-sox17 ZDB-PUB-110713-14
- uba2: (dead) uba2<nni101/nni101> (AB/TL) ZDB-PUB-210528-4; (viable) uba2<nni101/+> (AB/TL) ZDB-PUB-210528-4
- coq8b (coenzyme Q8B): (edematous) AB + MO3-coq8b + MO4-tp53 ZDB-PUB-140108-19; (edematous) AB + MO1-coq8b + MO4-tp53 ZDB-PUB-140108-19; (edematous) AB + MO2-coq8b + MO4-tp53 ZDB-PUB-140108-19
- psen2 (presenilin 2): (decreased size) WT + MO2-psen2 ZDB-PUB-090706-9; (autophagy increased process quality) psen2<ia52/ia52> ZDB-PUB-230212-25; (increased amount) psen2<ia52/ia52> ZDB-PUB-230212-25
- hoxb5b: (increased amount) WT + MO2-hoxb5b ZDB-PUB-200804-7; (decreased size) WT + MO2-hoxb5b ZDB-PUB-200804-7
- atp6v1b2a (ATPase H+ transporting V1 subunit B2a): (regulation of cellular pH decreased process quality) atp6v1ba<oi9/oi9>; oi10Tg ZDB-PUB-240128-1; (decreased length) AB + MO1-atp6v1ba ZDB-PUB-240128-1; (increased acidity) atp6v1ba<oi9/oi9>; oi10Tg ZDB-PUB-240128-1; 2 more
- gdpd3a (glycerophosphodiester phosphodiesterase domain containing 3a): (pigmented) WT + MO1-gdpd3a ZDB-PUB-120510-20; (movement quality) WT + MO1-gdpd3a ZDB-PUB-120510-20
- zdhhc13: (increased amount) AB + MO2-zdhhc13 ZDB-PUB-140513-202; (decreased amount) AB + MO2-zdhhc13 ZDB-PUB-140513-202; (decreased amount) AB + MO1-zdhhc13 ZDB-PUB-140513-202; 1 more
- linc.terminator: (dead) twu34Tg + MO1-linc.terminator + MO2-linc.terminator ZDB-PUB-170214-207; (dead) y1Tg + MO1-linc.terminator + MO2-linc.terminator ZDB-PUB-170214-207
- pcm1: (anterior-posterior axis curved ventral) TL + MO1-pcm1 ZDB-PUB-120709-4; (anterior-posterior axis decreased length) WT + MO2-pcm1 + MO3-pcm1 ZDB-PUB-201121-3; (anterior-posterior axis curved lateral) TL + MO1-pcm1 ZDB-PUB-120709-4
- rps3: (decreased length) AB + MO1-rps3 ZDB-PUB-140317-34
- piru: (shape) piru<tq213b/tq213b> ZDB-PUB-970210-11; (viability) piru<tq213b/tq213b> ZDB-PUB-970210-11; (shape) piru<tq213b/tq213b> ZDB-PUB-060503-2; 1 more
- cacna1c: (glucose increased amount) cacna1c<m458/m458> ZDB-PUB-181207-28
- roc: (increased behavioural activity) roc<tc239d/tc239d> ZDB-PUB-970210-34; (decreased length) roc<tc239d/tc239d> ZDB-PUB-970210-34; (viability) roc<tc239d/tc239d> ZDB-PUB-970210-34; 2 more
- ddx3xb: (anatomical axis decreased length) WT + MO1-ddx3xb ZDB-PUB-151109-1; (decreased size) WT + MO1-ddx3xb ZDB-PUB-151109-1
- mpp7a (MAGUK p55 scaffold protein 7a): (shape) mpp7a<kca1/kca1> ZDB-PUB-060503-2; (bent) mpp7a<kca1/kca1> ZDB-PUB-060503-2
- srebf1 (sterol regulatory element binding transcription factor 1): (adipose tissue decreased amount) srebf1<zf3756/zf3756> (AB) ZDB-PUB-210731-4
- map2k7: (decreased length) WT + MO1-map2k7 ZDB-PUB-100625-9
- insl3: (decreased weight) insl3<uua1/uua1> ZDB-PUB-210217-6
- cos: (sigmoid) cos<tw216b/tw216b> ZDB-PUB-970210-11; (shape) cos<tw216b> ZDB-PUB-060503-2
- ahr1b: (decreased amount) TL + MO2-ahr1b ZDB-PUB-181016-20
- esr2b: (increased amount) esr2b<sa77/sa77> ZDB-PUB-150703-16; (decreased amount) esr2b<sa77/sa77> ZDB-PUB-150703-16
- ticrr: (viability) ticrr<hi1573Tg/hi1573Tg> ZDB-PUB-040708-1; (dead) ticrr<hi3202aTg/hi3202aTg> ZDB-PUB-100119-22; (bent) ticrr<hi1573Tg> ZDB-PUB-060503-2; 2 more
- mydgf (myeloid-derived growth factor): (decreased amount) mydgf<uwm49/uwm49> ZDB-PUB-210529-11
- bcar1: (absent) bcar1<u7000/u7000> ZDB-PUB-201002-160; (decreased length) bcar1<u7000/u7000> ZDB-PUB-201002-160
- tert: (viability) tert<sa6541/sa6541> ZDB-PUB-180324-8; (decreased life span) tert<hu3430/hu3430> ZDB-PUB-130709-19; (decreased size) tert<hu3430/hu3430> ZDB-PUB-130709-19; 17 more
- fub: (lethal (sensu genetics)) fub<b45/b45> (AB) ZDB-PUB-060503-2; (viability) fub<ta51b/ta51b> ZDB-PUB-970210-34; (lethal (sensu genetics)) fub<b126/b126> (AB) ZDB-PUB-060503-2; 5 more
- spo11: (morphology) spo11<uc73/+> (NHGRI-1) ZDB-PUB-190118-6; (morphology) spo11<uc73> (NHGRI-1) ZDB-PUB-190118-6
- ext2: (curved) ext2<to273b/to273b> ZDB-PUB-190830-11; (viability) ext2<to79c/to79c> ZDB-PUB-970210-21; (dead) ext2<to273b/to273b> ZDB-PUB-001101-7; 8 more
- sytl2a: (decreased amount) la116Tg + CRISPR1-sytl2a ZDB-PUB-210416-1
- dnajb6b: (increased amount) dnajb6b<mnu14/mnu14> (TU) ZDB-PUB-240416-26; (decreased mobility) WT + MO1-dnajb6b ZDB-PUB-150414-8
- loxa: (decreased length) WT + MO2-loxa ZDB-PUB-080512-9; (morphology) WT + MO2-loxa ZDB-PUB-080512-9; (lethal (sensu genetics)) WT + MO2-loxa ZDB-PUB-080512-9; 2 more
- upf1: (increased amount) upf1<t20450/t20450> ZDB-PUB-200624-5; (increased amount) TL + MO1-upf1 ZDB-PUB-161203-16; (anterior-posterior axis decreased length) WT + MO1-upf1 ZDB-PUB-110119-26; 1 more
- tjp3: (decreased length) AB + MO2-tjp3 ZDB-PUB-080228-10; (decreased length) AB + MO1-tjp3 ZDB-PUB-080228-10
- rab11a: (curved dorsal) WT + MO1-rab11a + MO2-rab11a ZDB-PUB-090429-4; (curved dorsal) WT + MO2-rab11a ZDB-PUB-111024-9
- net1: (dorsal region decreased amount) WT + MO1-net1 ZDB-PUB-161204-10; (increased amount) net1<ioz101/ioz101> ZDB-PUB-161204-10; (dorsal region decreased distribution) WT + MO1-net1 ZDB-PUB-161204-10; 3 more
- akap12b: (decreased distribution) WT + MO2-akap12b + MO4-akap12b ZDB-PUB-190807-13; (decreased length) AB/TU + MO1-akap12b ZDB-PUB-141224-13; (decreased amount) WT + MO2-akap12b ZDB-PUB-190807-13; 4 more
- nfat5a: (decreased amount) WT + MO1-nfat5a ZDB-PUB-160703-1
- wtip: (increased amount) bw6Tg + MO3-wtip ZDB-PUB-220608-8
- itgb2: (increased amount) TU + MO1-itgb2 ZDB-PUB-190507-6
- tbx16: (lethal (sensu genetics)) tbx16<tq5/tq5> ZDB-PUB-060503-2; (decreased amount) tbx16<b104/b104> ZDB-PUB-100929-5; (viability) tbx16<tq5/tq5> ZDB-PUB-970210-12; 10 more
- tgif1: (increased amount) tgif1<fh258/fh258> ZDB-PUB-190108-10; (decreased amount) tgif1<fh258/fh258> ZDB-PUB-190108-10
- get1: (absent) get1<hi1482Tg/hi1482Tg> ZDB-PUB-151125-15; (lacks all parts of type swim bladder) get1<hi1482Tg/hi1482Tg> ZDB-PUB-160610-10
- armc9: (curved) armc9<zh505/zh505> ZDB-PUB-200527-4; (curved) armc9<zh502/zh502> ZDB-PUB-200527-4; (curved) armc9<zh503/zh503> ZDB-PUB-200527-4; 3 more
- arfgef2 (ARF guanine nucleotide exchange factor 2): (decreased amount) WT + MO1-arfgef2 ZDB-PUB-190615-11
- usp36: (decreased size) AB + MO1-usp36 ZDB-PUB-100105-30
- atm: (viability) atm<zf3863/zf3863> (TU) ZDB-PUB-220226-4
- tnnt1: (curved ventral) AB + MO2-tnnt1 ZDB-PUB-220216-21; (increased curvature) AB + MO2-tnnt1 ZDB-PUB-220216-21; (immobile) AB + MO2-tnnt1 ZDB-PUB-220216-21; 1 more
- unm_tu235b: (shape) unm_tu235b<tu235b> ZDB-PUB-060503-2; (decreased length) unm_tu235b<tu235b> ZDB-PUB-060503-2; (decreased length) unm_tu235b<tu235b/tu235b> ZDB-PUB-970210-16; 1 more
- tnnt2a: (decreased life span) tnnt2a<hu11320/+> (TL) ZDB-PUB-210501-31; (decreased length) tnnt2a<hu11320/+> (TL) ZDB-PUB-210501-31; (dead) tnnt2a<hu11320/hu11320> (TL) ZDB-PUB-210501-31; 5 more
- pdhb: (decreased behavioural activity) pdhb<tp89/tp89> ZDB-PUB-970210-34
- chata (choline O-acetyltransferase a): (movement behavioral quality) chata<tf247/tf247> ZDB-PUB-970210-34; (viability) chata<tf247/tf247> ZDB-PUB-970210-34; (lethal (sensu genetics)) chata<tf247/tf247> ZDB-PUB-060503-2; 2 more
- prkceb: (decreased life span) AB + MO1-prkceb ZDB-PUB-170214-186; (decreased length) AB + MO1-prkceb ZDB-PUB-170214-186
- hmox1b: (deformed) AB/TU + CRISPR1-hmox1b + CRISPR2-hmox1b + CRISPR3-hmox1b + CRISPR4-hmox1b ZDB-PUB-220203-9; (decreased amount) WT + CRISPR1-hmox1b + CRISPR2-hmox1b + CRISPR3-hmox1b + CRISPR4-hmox1b ZDB-PUB-210922-21
- akr1a1b: (methylglyoxal increased amount) akr1a1b<uh9/+>; akr1a1b<uh8/+>; li1Tg; y1Tg ZDB-PUB-201201-4; (decreased amount) akr1a1b<uh9/uh9>; y1Tg ZDB-PUB-201201-4; (glutamate(1-) increased amount) akr1a1b<uh8/uh8>; li1Tg ZDB-PUB-201201-4; 3 more
- arl6: (anterior-posterior axis decreased length) WT + MO4-arl6 ZDB-PUB-131205-1
- rnf213a: (anterior-posterior axis size) rnf213a<zf1060/zf1060> ZDB-PUB-160430-9; (decreased amount) rnf213a<zf1061/zf1061>; sd2Tg; zf531Tg ZDB-PUB-200422-31; (increased amount) rnf213a<zf1061/zf1061>; sd2Tg; zf531Tg ZDB-PUB-200422-31; 2 more
- pin1: (decreased amount) AB + MO1-pin1 ZDB-PUB-170421-3
- rps15: (quality) rps15<hi2430Tg> ZDB-PUB-060503-2; (decreased size) rps15<hi2430Tg/+> (AB/TU) ZDB-PUB-090106-5
- cldnb: (increased permeability) WT + MO1-cldnb ZDB-PUB-130211-14
- vav2: (semi-fertile) vav2<ty127> ZDB-PUB-970108-4; (shape) vav2<ty127/+> ZDB-PUB-970210-21; (quality) vav2<ty127> ZDB-PUB-060503-2
- top2a (DNA topoisomerase II alpha): (viability) top2a<hi3635Tg/hi3635Tg> ZDB-PUB-040708-1; (aneuploid) top2a<cz4/cz4> (AB) ZDB-PUB-090424-16; (polyploid) top2a<cz4/cz4> (AB) ZDB-PUB-090424-16; 7 more
- sp2 (sp2 transcription factor): (anterior-posterior axis decreased length) WT + MO1-sp2 ZDB-PUB-091215-39
- dmrt3a: (increased amount) dmrt3a<uu232/uu232> (AB) ZDB-PUB-200503-3
- camk1db: (morphology) WT + MO1-camk1db ZDB-PUB-111129-20
- ptmab: (decreased size) WT + MO1-ptmab + MO2-ptmab ZDB-PUB-130923-13; (decreased size) WT + MO1-ptmab ZDB-PUB-130923-13; (decreased size) WT + MO2-ptmab ZDB-PUB-130923-13
- aph1b: (decreased size) WT + MO1-aph1b ZDB-PUB-060210-19
- snai1b: (anterior-posterior axis decreased length) WT + MO1-snai1b ZDB-PUB-071108-6; (decreased amount) WT + MO2-snai1b ZDB-PUB-151210-1; (increased amount) WT + MO2-snai1b ZDB-PUB-151210-1
- scarb2a: (bent) scarb2a<hi2715Tg> ZDB-PUB-060503-2
- ca14: (decreased amount) WT + MO1-ca14 ZDB-PUB-191112-8; (decreased amount) ca14<zf3302/zf3302> ZDB-PUB-191112-8
- prmt7 (protein arginine methyltransferase 7): (decreased amount) prmt7<ihbp7/ihbp7> (AB) ZDB-PUB-200110-4; (shortened) AB + MO1-prmt7 ZDB-PUB-181102-4; (decreased amount) prmt7<ihbp4/ihbp4> (AB) ZDB-PUB-200110-4; 1 more
- vegfab (vascular endothelial growth factor Ab): (edematous) WT + MO4-vegfab ZDB-PUB-180228-4; (lacks all parts of type central artery) vegfab<bns92/bns92> ZDB-PUB-160826-7; (lacks all parts of type basilar artery) vegfab<bns92/bns92> ZDB-PUB-160826-7; 1 more
- unm_tw216: (shape) unm_tw216<tw216> ZDB-PUB-060503-2
- nphp1: (curved ventral) li1Tg + MO1-nphp1 + MO4-tp53 ZDB-PUB-110602-26; (anterior-posterior axis decreased length) WT + MO2-nphp1 ZDB-PUB-140513-124; (anterior-posterior axis decreased length) WT + MO1-nphp1 ZDB-PUB-140513-124
- fzd6 (frizzled class receptor 6): (necrotic) WT + MO2-fzd6 ZDB-PUB-151006-8
- reep5 (receptor accessory protein 5): (decreased amount) WT + MO1-reep5 ZDB-PUB-200222-3; (absent) reep5<hsc152/hsc152> ZDB-PUB-200222-3; (increased amount) WT + MO1-reep5 ZDB-PUB-200222-3; 3 more
- rttn: (decreased amount) NHGRI-1 + CRISPR1-rttn ZDB-PUB-230329-37; (decreased amount) NHGRI-1 + MO1-rttn ZDB-PUB-230329-37; (decreased amount) NHGRI-1 + CRISPR2-rttn ZDB-PUB-230329-37
- amfra: (decreased length) amfra<re31/re31> ZDB-PUB-230430-37; (decreased amount) WT + MO1-amfra ZDB-PUB-140730-19; (absent) WT + MO1-amfra ZDB-PUB-140730-19
- supv3l1: (decreased size) supv3l1<vu497Gt/vu497Gt>; gz15Tg; s955Tg ZDB-PUB-120822-37

Phenotype: whole organism
Anatomical structure that is an individual member of Danio rerio.
Identifier: ZFA:0001094
Synonyms: multi-cellular organism
Parent terms: is a anatomical structure
Child terms with annotated genes: male organism (192); female organism (191); compound organ (5034); embryonic structure (906); organism subdivision (4720); anatomical system (6111); portion of organism substance (709); cell (3146)
